# PD243466

Organism: Homo sapiens
Source: Probes & Drugs

Targets (10):
- ACVR1 (activin A receptor type 1): biochemical pActivity 7.48
- ACVR1B (activin A receptor type 1B): biochemical pActivity 5.74
- ACVRL1 (activin A receptor like type 1): biochemical pActivity 7.58
- BMP4 (bone morphogenetic protein 4): biochemical pActivity 7.26
- BMPR1A (bone morphogenetic protein receptor type 1A): biochemical pActivity 8.17
- BMPR1B (bone morphogenetic protein receptor type 1B): biochemical pActivity 7.25
- KDR (kinase insert domain receptor): biochemical pActivity 5.37
- PRKAB1 (protein kinase AMP-activated non-catalytic subunit beta 1): biochemical pActivity 5.14
- TGFBR1 (transforming growth factor beta receptor 1): biochemical pActivity 4.48
- TGFBR2 (transforming growth factor beta receptor 2): biochemical pActivity 6.63
